Organism: Homo sapiens
Source: Enrichr library DisGeNET
Set type: genes associated with a disease
Resource: https://www.disgenet.org

Genes (52):
- ABCC9 (ATP binding cassette subfamily C member 9)
- ACSL4 (acyl-CoA synthetase long chain family member 4)
- ADAMTS2 (ADAM metallopeptidase with thrombospondin type 1 motif 2)
- AGA (aspartylglucosaminidase)
- AMMECR1 (AMMECR nuclear protein 1)
- AP4S1 (adaptor related protein complex 4 subunit sigma 1)
- ATP6V1B2 (ATPase H+ transporting V1 subunit B2)
- CBL (Cbl proto-oncogene)
- CDKL5 (cyclin dependent kinase like 5)
- CIT (citron rho-interacting serine/threonine kinase)
- DOCK7 (dedicator of cytokinesis 7)
- EDA (ectodysplasin A)
- EDAR (ectodysplasin A receptor)
- EDARADD (EDAR associated via death domain)
- EIF2S3 (eukaryotic translation initiation factor 2 subunit gamma)
- ERF (ETS2 repressor factor)
- ERMARD (ER membrane associated RNA degradation)
- FIBP (FGF1 intracellular binding protein)
- FOXG1 (forkhead box G1)
- GABBR2 (gamma-aminobutyric acid type B receptor subunit 2)
- HNRNPH2 (heterogeneous nuclear ribonucleoprotein H2)
- IDUA (alpha-L-iduronidase)
- KCNE5 (potassium voltage-gated channel subfamily E regulatory subunit 5)
- KCNJ8 (potassium inwardly rectifying channel subfamily J member 8)
- KIFBP (kinesin family binding protein)
- LARP7 (La ribonucleoprotein 7, transcriptional regulator)
- MECP2 (methyl-CpG binding protein 2)
- MOCS1 (molybdenum cofactor synthesis 1)
- MOCS2 (molybdenum cofactor synthesis 2)
- MYCN (MYCN proto-oncogene, bHLH transcription factor)
- NAGA (alpha-N-acetylgalactosaminidase)
- NTNG1 (netrin G1)
- OFD1 (OFD1 centriole and centriolar satellite protein)
- PHGDH (phosphoglycerate dehydrogenase)
- PIGL (phosphatidylinositol glycan anchor biosynthesis class L)
- PSAT1 (phosphoserine aminotransferase 1)
- PTDSS1 (phosphatidylserine synthase 1)
- PYCR2 (pyrroline-5-carboxylate reductase 2)
- RET (ret proto-oncogene)
- RNU4ATAC (RNA, U4atac small nuclear)
- RSPRY1 (ring finger and SPRY domain containing 1)
- SH3PXD2B (SH3 and PX domains 2B)
- SLC35A2 (solute carrier family 35 member A2)
- SNX14 (sorting nexin 14)
- SOX11 (SRY-box transcription factor 11)
- SOX18 (SRY-box transcription factor 18)
- STXBP1 (syntaxin binding protein 1)
- TBCK (TBC1 domain containing kinase)
- TCF4 (transcription factor 4)
- TFAP2B (transcription factor AP-2 beta)
- TRIO (trio Rho guanine nucleotide exchange factor)
- VPS33A (VPS33A core subunit of CORVET and HOPS complexes)

Gene set: Thick vermilion border
